Set: 660 genes upregulated by cystine and theanine in IAV-infected mouse spleen
Species: Mus musculus
Database: Enrichr library COVID-19 Related Gene Sets 2021
Set type: gene sets from coronavirus studies: infection signatures, host interactors and screen hits
Resource: https://maayanlab.cloud/covid19/

Genes (576):
A4galt, Abcb4, Abcg2, Abhd5, Acadl, Acp1, Acsl1, Actr10, Adam10, Adk, Ago2, Agrn, Ahcy, Akirin2, Alad, Alas2, Aldh1a1, Ampd3, Anapc5, Ank1, Ankrd46, Anln, Anp32a, Anp32b, Anp32e,
Anxa1, Ap2m1, Apcdd1, Aqp1, Araf, Arih2, Arl8b, Arrb1, Dok1, Asap1, Asf1a, Asns, Asxl1, Atf1, Atf4, Atg12, Atp6v1g1, Auh, Aurka, Azin1, Bag1, Bcap29, Becn1, Birc5, Blzf1,
Bnip3l, Bpgm, Brca1, Bsdc1, Bsg, Btg2, Btrc, Bub1, Bub3, Bud31, Bysl, Calm2, Camp, Capn2, Capns1, Capza1, Carm1, Casp8, Cbx5, Ccna2, Ccnb1, Ccnb2, Ccnd1, Ccndbp1, Ccnf,
Ccr1, Ccs, Cct3, Cct5, Cct7, Cd3g, Cd47, Cd5l, Cdc16, Cdc20, Cdc25c, Cdc34, Cdc6, Cdca4, Cdca7, Cdca8, Cdk1, Cdk16, Cdk2ap1, Cdk4, Cdkn2c, Cdkn2d, Cdkn3, Cdr2, Cdt1,
Cebpd, Cenpa, Cenpv, Ckap2, Cks1b, Cks2, Clcn3, Clp1, Cmas, Cmc2, Cmc4, Cnot6l, Col1a1, Comt, Copz1, Coq9, Cox17, Cox6a1, Cox6b2, Cox7a2, Cpox, Cpsf3, Creg1, Cse1l, Csf3r,
Ctsd, Ctse, Ctsg, Cttn, Cul4a, Cyb5a, Cyb5r1, Dck, Dclre1a, Dctn2, Ddb1, Dek, Dlgap5, Dnajb1, Dnajb2, Dnajb6, Dnajc9, Dnttip2, Dock9, Dtl, Dtymk, E2f8, Ect2, Eif1, Eif1ax,
Eif2b4, Eif3g, Eif4a3, Elane, Epb41, Epb42, Epor, Eps15, Erh, Erp29, Etf1, Evi5, Ewsr1, Ezh2, F11r, Fahd1, Fam117a, Fam220a, Fbxo3, Fbxo9, Fbxw2, Fcf1, Fdft1, Fen1, Fignl1,
Fkbp4, Foxo3, Fxn, Fxyd5, Fyttd1, Gadd45a, Gadd45b, Gapdh, Gatm, Gch1, Gclc, Gclm, Gfi1b, Ghitm, Ginm1, Glo1, Glrx, Gmnn, Gnb2, Golph3l, Grhpr, Grina, Gstm5, Gtf2b, Gtf2f1,
Gtpbp2, Gypa, Hagh, Hat1, Ppox, Hebp1, Helb, Hemgn, Hmbs, Hmgb2, Hmgb3, Hmgcl, Hmgn2, Hmgn5, Hnrnpa2b1, Hnrnpul2, Hp, Hs1bp3, Hsdl2, Hsp90aa1, Hspd1, Htra2, Ibtk, Ifi27, Ifit1,
Ifrd2, Ift46, Igf1, Il1b, Incenp, Ipo11, Isca1, Isca2, Isg15, Isg20, Isoc1, Itln1, Itsn1, Jmjd6, Josd2, Kcnn4, Kif11, Mpp1, Kif22, Kif23, Kif2c, Klf1, Klf10, Klf3, Kpna1,
Kpna2, Lamtor1, Lbr, Lcn2, Lig1, Lmna, Lmnb1, Lmo2, Lonp1, Lpcat1, Lpcat3, Lpin2, Lrg1, Lrpprc, Lsm3, Lsm4, Lsm7, Lsm8, Ltf, Lyl1, Mad2l1, Madcam1, Map1lc3b, Map2k3, Mark3,
Max, Mcm10, Mcm2, Mcm3, Mcm4, Mcm5, Mcm7, Mea1, Med20, Mff, Mgll, Mgst3, Mid1ip1, Mis18bp1, Mki67, Mkrn1, Mns1, Mob1a, Mpc2, Mpo, Mrc1, Mrpl16, Mrpl18, Mrpl28, Mrpl37,
Mrpl50, Mrpl52, Mrps10, Mrps18a, Mrps24, Mrps28, Msrb1, Mta2, Mtch2, Mtf2, Mxd4, Mxi1, Myb, Naa10, Naca, Napa, Nasp, Ncaph, Ncoa4, Nde1, Ndufa5, Ndufab1, Ndufb11, Ndufc1, Ndufs1,
Ndufv2, Necap2, Nfe2, Nfya, Nhp2, Nifk, Nit1, Nmt1, Npm3, Nsmce4a, Nucb1, Nudt3, Nudt4, Nudt9, Nup85, Nusap1, Oaz1, Odc1, Ogdh, Orc6, Otud4, Otud5, Pa2g4, Pabpc1, Pabpc4,
Pck2, Pcna, Pcnp, Pcyt1a, Pdia6, Pds5a, Pdzd11, Pdzk1ip1, Pfkm, Pglyrp1, Piga, Pigq, Pim1, Pip5k1b, Pithd1, Pla2g12a, Plekhb2, Plin2, Plk4, Pmf1, Pnp, Pnpo, Pnrc2, Pola1, Pola2,
Pou2f2, Ppif, Ppm1g, Ppp1cb, Ppp1r15a, Ppp2r5a, Ppp2r5c, Ppp6c, Pqbp1, Pradc1, Prc1, Prdx2, Prdx3, Prdx5, Prim2, Prmt1, Prr13, Prtn3, Psat1, Psma2, Psma5, Psmc2, Psmc3, Psmc6, Psmd12,
Psmd13, Psmd14, Psmd4, Psme3, Psme4, Ptdss2, Pttg1, Rab6a, Rac1, Rac2, Rad21, Rad23a, Rad50, Rad51ap1, Ralbp1, Raly, Rangap1, Rbl1, Rbm14, Rbm17, Rbm38, Rfc4, Rgcc, Rhag, Rhd,
Rhoa, Riok1, Rnaseh2b, Rnaseh2c, Rnf38, Romo1, Rpa1, Rpa3, Rpn2, Rps17, Rrm1, Rrm2, Rsad2, Ruvbl2, S100a8, S100a9, Scpep1, Sct, Sdhd, Sec62, Sesn1, Sft2d1, Sfxn1, Siva1, Skic8,
Slbp, Rfc1, Slc25a39, Slc29a1, Slc30a9, Slc31a1, Slc37a4, Slc38a5, Slc4a1, Slc7a5, Slirp, Slmap, Smap1, Smarcc1, Smc2, Smc4, Smim11, Snca, Snw1, Sod1, Sowaha, Specc1, Sppl2b, Sri, Srrt,
Srsf2, Ssr2, Ssr3, Ssx2ip, St3gal4, St3gal5, Stard10, Stk38, Stmn1, Stom, Stoml2, Stx2, Suds3, Suz12, Syf2, Tab3, Taf1d, Tal1, Taldo1, Tbcel, Tbl1xr1, Tcf19, Tfdp1, Tfrc, Timeless,
Timm22, Tinagl1, Tipin, Tk1, Tkt, Tmem176a, Tmpo, Tmx1, Tom1l1, Top1, Top2a, Topbp1, Tpp1, Trak2, Tram1, Trim59, Tsc22d1, Tsfm, Tspan13, Tspan33, Tspo, Ttk, Tuba1a, Tuba1c, Tubb3,
Tubgcp4, Txn2, Txnrd2, Tyms, Tyrobp, U2af1, Uba2, Ubac1, Ubap1, Ube2a, Ube2h, Ube2l6, Ube2o, Ube2r2, Ube2s, Ube2t, Ube2v1, Ubp1, Ubqln1, Uhrf1, Uqcr11, Uqcrh, Uqcrq, Urod, Uros,
Usp1, Usp10, Usp15, Usp18, Usp5, Usp7, Vamp4, Vamp5, Vamp8, Vbp1, Vmp1, Vopp1, Vps26a, Wbp1, Wbp2, Wdr26, Wnk1, Xpo7, Xrcc6, Ybx1, Ybx3, Yipf4, Ypel3, Zc3h3, Zcrb1,
Zfpm1
